# Transit-amplifying cell, Intestine

Organism: Mus musculus
Source: CellMarker 2.0
Tissue: Intestine
Condition: normal

Marker genes (2):
- Ascl2 (achaete-scute family bHLH transcription factor 2): experiment (PMID 34989321)
- Axin2 (axin 2): experiment (PMID 34989321)

Cell Ontology: CL:0009010
Papers: Interleukin-3β secretion induced by mucosa-associated gut commensal bacteria promotes intestinal barrier repair. Gut microbes 2022 (PMID 34989321)
